microRNA set: NONMMUG008370
Species: Mus musculus
Database: miEAA, NPInter mature

microRNAs (3):
mmu-miR-1907, mmu-miR-485-5p, mmu-miR-449b
